# IL6

Organism: Homo sapiens
Source: Harmonizome dataset Pathway Commons Protein-Protein Interactions
Set type: interacting protein
Association: protein-protein associations from low-throughput or high-throughput protein-protein interaction data
Measurement: association by data aggregation

interleukin 6. This gene encodes a cytokine that functions in inflammation and the maturation of B cells. In addition, the encoded protein has been shown to be an endogenous pyrogen capable of inducing fever in people with autoimmune diseases or infections. The protein is primarily produced at sites of acute and chronic inflammation, where it is secreted into the serum and induces a transcriptional inflammatory response through interleukin 6 receptor, alpha. The functioning of this gene is implicated in a wide variety of inflammation-associated disease states, including suspectibility to diabetes mellitus and systemic juvenile rheumatoid arthritis. [provided by RefSeq, Jun 2011] (NCBI Entrez Gene Database, 3569)

Genes (34):
- FOXO1 (forkhead box O1)
- GAB1 (GRB2 associated binding protein 1)
- GAB2 (GRB2 associated binding protein 2)
- GRB2 (growth factor receptor bound protein 2)
- HRH1 (histamine receptor H1)
- IL6R (interleukin 6 receptor)
- IL6ST (interleukin 6 cytokine family signal transducer)
- IRS1 (insulin receptor substrate 1)
- IRS2 (insulin receptor substrate 2)
- JAK3 (Janus kinase 3)
- MAP2K1 (mitogen-activated protein kinase kinase 1)
- MAP2K2 (mitogen-activated protein kinase kinase 2)
- MAP2K6 (mitogen-activated protein kinase kinase 6)
- MAPK1 (mitogen-activated protein kinase 1)
- MAPK3 (mitogen-activated protein kinase 3)
- MITF (melanocyte inducing transcription factor)
- OSM (oncostatin M)
- PIAS1 (protein inhibitor of activated STAT 1)
- PIAS3 (protein inhibitor of activated STAT 3)
- PIK3CA (phosphatidylinositol-4,5-bisphosphate 3-kinase catalytic subunit alpha)
- PIK3CB (phosphatidylinositol-4,5-bisphosphate 3-kinase catalytic subunit beta)
- PTHLH (parathyroid hormone like hormone)
- PTPN11 (protein tyrosine phosphatase non-receptor type 11)
- PTPRE (protein tyrosine phosphatase receptor type E)
- SH3GL2 (SH3 domain containing GRB2 like 2, endophilin A1)
- SHC1 (SHC adaptor protein 1)
- SLA2 (Src like adaptor 2)
- SOCS3 (suppressor of cytokine signaling 3)
- SOS1 (SOS Ras/Rac guanine nucleotide exchange factor 1)
- SOS2 (SOS Ras/Rho guanine nucleotide exchange factor 2)
- STAT1 (signal transducer and activator of transcription 1)
- STAT3 (signal transducer and activator of transcription 3)
- VAV1 (vav guanine nucleotide exchange factor 1)
- ZBTB16 (zinc finger and BTB domain containing 16)

Link: http://www.ncbi.nlm.nih.gov/gene/3569
